BCR (Homo sapiens): relations recorded in curated interaction databases

BCR interacts with ABL1 (BIND/BioGRID/HPRD) [PMID 1383690, 1712671, 8112292, 11780146, 12543778, 21653319]; ABL2 (BIND/HPRD) [PMID 1383690]; ACTR1A (BioGRID) [PMID 34079125]; AFDN (IntAct/BioGRID/HPRD) [PMID 12808105, 17491594, 34079125]; AGO4 (BioGRID) [PMID 33961781]; ANK3 (BioGRID) [PMID 34079125]; AP2A1 (IntAct/BioGRID) [PMID 32203420]; AP2B1 (BioGRID) [PMID 34079125]; AP2M1 (IntAct/BioGRID) [PMID 19380743, 24189400, 26186194, 28514442, 32203420, 33961781]; APBA3 (IntAct/HPRD) [PMID 15494376]; API5 (IntAct/BioGRID) [PMID 32707033]; ARHGEF39 (IntAct/BioGRID) [PMID 32203420]; ATP2B1 (IntAct) [PMID 15494376]; ATRX (BioGRID) [PMID 36736316]; BACE2 (BioGRID) [PMID 33961781]; BLK (HPRD) [PMID 8756631]; BMPR1B (BIND) [PMID 15761153]; BRPF3 (BioGRID) [PMID 31753913]; CBL (BioGRID) [PMID 8621719, 14725908, 19380743, 20675402]; CCDC183 (IntAct/BioGRID) [PMID 26186194, 28514442, 33961781]; CCNF (BioGRID) [PMID 36114006]; CCNL2 (BioGRID) [PMID 36736316]; CDC42 (BioGRID) [PMID 9535855]; CECR2 (BioGRID) [PMID 31753913]; CEP128 (IntAct/BioGRID) [PMID 26638075].
BCR interacts with CEP135 (BioGRID) [PMID 34079125]; CFTR (IntAct/BioGRID) [PMID 15494376, 17110338, 36012204]; CHD1 (BioGRID) [PMID 36736316]; CHD2 (BioGRID) [PMID 36736316]; CLEC16A (BioGRID) [PMID 36538041]; CLTA (BioGRID) [PMID 34079125]; CLTC (IntAct) [PMID 15494376]; CNOT1 (IntAct/BioGRID) [PMID 32707033]; COMMD1 (IntAct/BioGRID) [PMID 28514442, 33961781]; COPB1 (IntAct) [PMID 15494376]; CPSF6 (IntAct/BioGRID) [PMID 32707033]; CRK (BioGRID/HPRD) [PMID 8943292, 8978305, 19380743]; CRKL (BioGRID/HPRD) [PMID 8978305, 10194128, 15143164]; CSNK1A1 (IntAct/BioGRID) [PMID 27173435]; CSNK2A1 (IntAct/BioGRID) [PMID 32203420, 32707033, 33961781]; CSNK2A2 (IntAct/BioGRID) [PMID 23455922, 26186194, 28514442, 32707033, 33961781]; CSNK2B (BioGRID) [PMID 33961781, 35271311]; CTCF (IntAct/BioGRID) [PMID 32707033]; CTNNA1 (BioGRID) [PMID 34079125]; DCTN2 (BioGRID) [PMID 34079125]; DDR1 (IntAct/BioGRID) [PMID 33961781, 35384245]; DDR2 (IntAct/BioGRID) [PMID 35384245]; DDX20 (IntAct/BioGRID) [PMID 32707033]; DDX41 (BioGRID) [PMID 36736316]; DDX54 (IntAct/BioGRID) [PMID 32707033].
BCR interacts with DLG1 (HPRD) [PMID 16825666]; DOK1 (BioGRID) [PMID 9822717]; DPF2 (BioGRID) [PMID 28533407]; DPYSL2 (IntAct/BioGRID) [PMID 32707033]; DYNC1H1 (IntAct/BioGRID) [PMID 32707033]; DYNLL1 (IntAct/BioGRID) [PMID 32707033]; ECH1 (IntAct/BioGRID) [PMID 32707033]; EDC4 (IntAct/BioGRID) [PMID 32707033]; EGLN3 (BioGRID) [PMID 26972000]; EPS15 (BioGRID) [PMID 36736316]; ERBB2 (IntAct) [PMID 34591642]; ERBIN (BioGRID) [PMID 15123239]; ERCC3 (IntAct/BioGRID/HPRD) [PMID 9874796, 10403766, 17643375, 28514442, 33961781]; ESR2 (BioGRID) [PMID 29509190]; ETV6 (HPRD) [PMID 15143164]; EZR (IntAct/BioGRID) [PMID 29568061, 33961781, 34079125]; FES (BioGRID/HPRD) [PMID 7529874, 10706130]; FRK (IntAct/BioGRID) [PMID 32707033]; G3BP2 (IntAct/BioGRID) [PMID 32707033]; GAB2 (BioGRID/HPRD) [PMID 15143164]; GABARAP (BioGRID) [PMID 36736316]; GABARAPL1 (BioGRID) [PMID 36736316]; GABRR1 (BioGRID) [PMID 16999686]; GCN1 (IntAct/BioGRID) [PMID 32707033]; GEMIN6 (IntAct/BioGRID) [PMID 32707033].
BCR interacts with GIPC1 (IntAct) [PMID 15494376]; GPATCH2 (BioGRID) [PMID 36736316]; GRAP (IntAct) [PMID 8995379]; GRAP2 (BioGRID) [PMID 33961781]; GRB10 (HPRD) [PMID 9747873]; GRB2 (BIND/IntAct/BioGRID/HPRD) [PMID 7529874, 8112292, 8955135, 8995379, 9174058, 9178913 and 11 more]; GRK5 (BioGRID) [PMID 22952844]; GSK3A (BioGRID) [PMID 36779422]; GSK3B (BioGRID) [PMID 36779422]; GTF3C1 (BioGRID) [PMID 36736316]; GTF3C3 (IntAct/BioGRID) [PMID 32707033]; GTPBP4 (IntAct/BioGRID) [PMID 32707033]; GYS1 (IntAct/BioGRID) [PMID 32707033]; HCK (BioGRID/HPRD) [PMID 9178913, 10849448, 12592324]; HDAC1 (BioGRID) [PMID 34709266]; HIF1A (BioGRID) [PMID 21124777]; HIRIP3 (BioGRID) [PMID 36736316]; HNF1A (HPRD) [PMID 16442529]; HNRNPL (BioGRID) [PMID 28611215]; HOOK3 (BioGRID) [PMID 28718761]; HSCB (IntAct/BioGRID) [PMID 28380382]; HSP90AA1 (BioGRID) [PMID 16723087, 20675402, 21248063]; HSPA4 (BioGRID) [PMID 16723087]; HSPA8 (BioGRID) [PMID 20675402]; HSPD1 (BioGRID) [PMID 16723087].
BCR interacts with IGSF21 (IntAct/BioGRID) [PMID 16169070]; IL3 (BioGRID) [PMID 9209414]; INF2 (IntAct/BioGRID) [PMID 32707033]; INPP5D (BioGRID) [PMID 20304029]; INPPL1 (BioGRID) [PMID 36736316]; IRS1 (HPRD) [PMID 12560071]; JAK2 (HPRD) [PMID 12370803]; JPH4 (IntAct/BioGRID) [PMID 28514442, 33961781]; KAT7 (BioGRID) [PMID 36736316]; KCMF1 (IntAct/BioGRID) [PMID 32707033]; KCNJ15 (IntAct) [PMID 31585087]; KCNK3 (IntAct) [PMID 36012204]; KDM1A (BioGRID) [PMID 34709266]; KIF2A (IntAct) [PMID 31585087]; KIT (IntAct/BioGRID) [PMID 8757502, 25241761]; LNX1 (BioGRID) [PMID 22889411]; LRRK1 (IntAct/BioGRID) [PMID 20697350]; LTV1 (IntAct/BioGRID) [PMID 32707033]; MAGI1 (IntAct) [PMID 28514442]; MAP1B (IntAct/BioGRID) [PMID 32707033]; MAP4K1 (BioGRID) [PMID 32640226]; MAP4K5 (HPRD) [PMID 9949177]; MAPRE3 (BioGRID) [PMID 34079125]; MCM2 (IntAct/BioGRID) [PMID 27173435]; MCM4 (IntAct/BioGRID) [PMID 27173435].
BCR interacts with MCM6 (IntAct/BioGRID) [PMID 27173435]; MRPL10 (IntAct/BioGRID) [PMID 32707033]; MRPL28 (IntAct/BioGRID) [PMID 32707033]; MRPL41 (IntAct/BioGRID) [PMID 32707033]; MYC (IntAct/BioGRID) [PMID 17314511, 32140074]; NAA10 (BioGRID) [PMID 33961781]; NAGK (IntAct/BioGRID) [PMID 28514442, 33961781]; NINL (IntAct/BioGRID) [PMID 26638075]; NKAP (BioGRID) [PMID 36736316]; NOLC1 (BioGRID) [PMID 36736316]; NOP53 (IntAct/BioGRID) [PMID 32707033]; NRDE2 (BioGRID) [PMID 36736316]; NTRK1 (BioGRID) [PMID 25921289]; NUDCD2 (BioGRID) [PMID 32665550]; NUP188 (IntAct/BioGRID) [PMID 32707033]; NUP214 (IntAct/BioGRID) [PMID 32707033]; PCGF5 (BioGRID) [PMID 36736316]; PDZK1 (IntAct/BioGRID) [PMID 15494376, 28514442, 33961781]; PDZK1P1 (IntAct) [PMID 28514442]; PFN1 (BioGRID) [PMID 34079125]; PHF21A (BioGRID) [PMID 34709266]; PIK3CG (IntAct/BioGRID) [PMID 7606002, 25241761]; PIK3R1 (BioGRID) [PMID 8781408, 18346204]; PIK3R2 (BioGRID) [PMID 19380743]; PLCG1 (BIND/HPRD) [PMID 1383690].
BCR interacts with PLEKHA4 (BioGRID) [PMID 31091453]; PLK1 (BioGRID) [PMID 25659891]; PNMA2 (IntAct/BioGRID) [PMID 32707033]; PNN (BioGRID) [PMID 36736316]; PSD4 (BioGRID) [PMID 33961781]; PSMD14 (IntAct/BioGRID) [PMID 32707033]; PSMD8 (IntAct/BioGRID) [PMID 32707033]; PTGES3 (BioGRID) [PMID 16723087]; PTPN1 (IntAct/BioGRID/HPRD) [PMID 9566916, 36086954]; PTPN11 (BIND/HPRD) [PMID 8195176, 12115002]; PTPN3 (BioGRID) [PMID 28675297]; PTPN6 (BioGRID/HPRD) [PMID 9211920, 9788431, 27432908]; PXN (BioGRID) [PMID 7534286]; PYCR2 (IntAct/BioGRID) [PMID 32707033]; RAB2A (BioGRID) [PMID 34079125]; RAC1 (BioGRID) [PMID 9535855, 31871319]; RAD51 (BioGRID) [PMID 21653319]; RANGAP1 (IntAct/BioGRID) [PMID 32707033]; RASA1 (BIND/HPRD) [PMID 1383690]; RB1 (BioGRID) [PMID 9071815]; RBBP4 (BioGRID) [PMID 36736316]; RCOR1 (BioGRID) [PMID 34709266]; RDX (BioGRID) [PMID 33961781, 34079125]; RECQL4 (BioGRID) [PMID 29229926]; RGS12 (IntAct) [PMID 15494376].
BCR interacts with RHOA (BioGRID) [PMID 9535855, 31871319]; RHOB (BioGRID) [PMID 31871319, 34079125]; RHOC (BioGRID) [PMID 31871319]; RIGI (BioGRID) [PMID 32513696]; RNF111 (BioGRID) [PMID 36736316]; RPL23A (IntAct) [PMID 31585087]; RPL24 (IntAct) [PMID 31585087]; RPL36 (IntAct) [PMID 31585087]; RPL39 (IntAct) [PMID 31585087]; RPS13 (IntAct) [PMID 31585087]; RPS15 (IntAct) [PMID 31585087]; RPS24 (IntAct) [PMID 31585087]; RPS4X (IntAct) [PMID 31585087]; RPS7 (IntAct) [PMID 31585087]; RRM2 (IntAct/BioGRID) [PMID 32707033]; RRP12 (IntAct/BioGRID) [PMID 32707033]; RSPH9 (IntAct/BioGRID) [PMID 26186194, 28514442, 33961781]; SAMD4B (BioGRID) [PMID 29395067]; SCAI (BioGRID) [PMID 28700933]; SEC13 (IntAct/BioGRID) [PMID 26186194, 28514442, 33961781]; SEC16A (IntAct/BioGRID) [PMID 32707033]; SFN (HPRD) [PMID 16045749]; SH2D5 (IntAct/BioGRID) [PMID 25331951, 32707033]; SHC1 (BioGRID/HPRD) [PMID 9209414, 19380743]; SIN3A (IntAct/BioGRID) [PMID 32707033].
BCR interacts with SLA2 (BioGRID) [PMID 33961781]; SLCO2B1 (HPRD) [PMID 16169070]; SMG6 (BioGRID) [PMID 29395067]; SMURF2 (BioGRID) [PMID 35416325]; SOS1 (BioGRID) [PMID 7529874, 8112292]; SP110 (BioGRID) [PMID 31753913]; SPAG9 (IntAct/BioGRID) [PMID 27173435]; SQSTM1 (BioGRID) [PMID 34079125, 36086954]; SRC (BIND/HPRD) [PMID 1383690]; STAU1 (BioGRID) [PMID 36232890]; STK38L (IntAct) [PMID 30108113]; STUB1 (BioGRID) [PMID 20675402]; SURF6 (BioGRID) [PMID 33961781]; SYNC (BioGRID) [PMID 33961781]; TCF7 (IntAct) [PMID 16442529]; TFAM (IntAct/BioGRID) [PMID 32707033]; TGFBR1 (BIND) [PMID 15761153]; TJP2 (IntAct) [PMID 15494376]; TNKS2 (IntAct) [PMID 22153077]; TOP3B (BioGRID) [PMID 35748872]; TP53 (IntAct/BioGRID/HPRD) [PMID 16169070, 25241761]; TRIM25 (BioGRID) [PMID 29117863]; TRIM66 (BioGRID) [PMID 31753913]; TRIM67 (BioGRID) [PMID 36215168]; TRMT1L (IntAct/BioGRID) [PMID 32707033].
BCR interacts with TSG101 (BioGRID) [PMID 16778200]; TUBGCP3 (IntAct/BioGRID) [PMID 32707033]; TULP3 (IntAct/BioGRID) [PMID 28514442, 33187986, 33961781]; UBASH3B (BioGRID) [PMID 19380743]; UBC (BioGRID) [PMID 23950177]; UBE2M (IntAct/BioGRID) [PMID 32707033]; UBR4 (IntAct/BioGRID) [PMID 32707033]; UNC119 (IntAct/BioGRID/HPRD) [PMID 16169070]; USP1 (BioGRID) [PMID 32602291]; USP15 (IntAct/BioGRID) [PMID 27173435]; USP39 (IntAct/BioGRID) [PMID 32707033]; UTRN (IntAct/BioGRID) [PMID 32707033]; VASP (BioGRID) [PMID 34079125]; VAV1 (HPRD) [PMID 11790798]; VIRMA (BioGRID) [PMID 29507755]; VPS28 (BioGRID) [PMID 16778200]; VPS33A (BioGRID) [PMID 29778605]; WDR48 (IntAct/BioGRID) [PMID 19615732]; WDR82 (BioGRID) [PMID 36736316]; WEE1 (IntAct/BioGRID) [PMID 27173435]; XPO1 (BioGRID) [PMID 26673895]; YWHAB (IntAct/BioGRID/HPRD) [PMID 16045749, 28514442, 33961781, 36736316, 36931259]; YWHAE (IntAct/BioGRID/HPRD) [PMID 16045749, 35271311, 36736316, 36931259]; YWHAG (IntAct/BioGRID/HPRD) [PMID 16045749, 28514442, 33961781, 36931259]; YWHAH (IntAct/BioGRID/HPRD) [PMID 16045749, 28514442, 33961781, 36736316, 36931259].
BCR interacts with YWHAQ (IntAct/BioGRID/HPRD) [PMID 16045749, 36931259]; YWHAZ (IntAct/BioGRID/HPRD) [PMID 7939633, 35271311, 36931259].